Disease: Elastosis perforans serpiginosa
Species: Homo sapiens
Database: DisGeNET, all sources
UMLS: C0221271
Class: Disease or Syndrome

Score below 0.1, mostly text-mined (66):
- DRD2 (dopamine receptor D2)
- SLC6A3 (solute carrier family 6 member 3)
- CYP2D6 (cytochrome P450 family 2 subfamily D member 6 (gene/pseudogene))
- COMT (catechol-O-methyltransferase)
- ELN (elastin)
- MTOR (mechanistic target of rapamycin kinase)
- MYH9 (myosin heavy chain 9)
- MAPK1 (mitogen-activated protein kinase 1)
- PSEN1 (presenilin 1)
- RBP4 (retinol binding protein 4)
- TLR4 (toll like receptor 4)
- ACHE (acetylcholinesterase (Yt blood group))
- ACTB (actin beta)
- ACTG1 (actin gamma 1)
- APOE (apolipoprotein E)
- BRCA2 (BRCA2 DNA repair associated)
- BSG (basigin (Ok blood group))
- CD2 (CD2 molecule)
- COL1A1 (collagen type I alpha 1 chain)
- CRP (C-reactive protein)
- CCN2 (cellular communication network factor 2)
- DRD3 (dopamine receptor D3)
- EPHB2 (EPH receptor B2)
- FANCD2 (FA complementation group D2)
- FASN (fatty acid synthase)
- FOXM1 (forkhead box M1)
- GNAS (GNAS complex locus)
- GRIK3 (glutamate ionotropic receptor kainate type subunit 3)
- HTR2A (5-hydroxytryptamine receptor 2A)
- IL6 (interleukin 6)
- IL10 (interleukin 10)
- INSR (insulin receptor)
- ITPR1 (inositol 1,4,5-trisphosphate receptor type 1)
- LEP (leptin)
- CYP4F3 (cytochrome P450 family 4 subfamily F member 3)
- LY6E (lymphocyte antigen 6 family member E)
- LYZ (lysozyme)
- MAOB (monoamine oxidase B)
- ATXN3 (ataxin 3)
- NOS2 (nitric oxide synthase 2)
- PAEP (progestagen associated endometrial protein)
- SERPINE1 (serpin family E member 1)
- PIK3CA (phosphatidylinositol-4,5-bisphosphate 3-kinase catalytic subunit alpha)
- PIK3CG (phosphatidylinositol-4,5-bisphosphate 3-kinase catalytic subunit gamma)
- PLA2G4A (phospholipase A2 group IVA)
- PRKACG (protein kinase cAMP-activated catalytic subunit gamma)
- PRKCA (protein kinase C alpha)
- MAPK3 (mitogen-activated protein kinase 3)
- PTH (parathyroid hormone)
- RELA (RELA proto-oncogene, NF-kB subunit)
- RGS2 (regulator of G protein signaling 2)
- ATXN2 (ataxin 2)
- SLC18A2 (solute carrier family 18 member A2)
- SOD1 (superoxide dismutase 1)
- SYT1 (synaptotagmin 1)
- TGFB1 (transforming growth factor beta 1)
- TNF (tumor necrosis factor)
- VEGFA (vascular endothelial growth factor A)
- PDPN (podoplanin)
- POSTN (periostin)
- PLCB1 (phospholipase C beta 1)
- SIRT1 (sirtuin 1)
- DISC1 (DISC1 scaffold protein)
- CLEC7A (C-type lectin domain containing 7A)
- GORASP1 (golgi reassembly stacking protein 1)
- WNK1 (WNK lysine deficient protein kinase 1)
